Organism: Homo sapiens
Source: DSigDB
Evidence: ChEMBL activity

Targets (1):
- PARG (poly(ADP-ribose) glycohydrolase)

Compound: Benzamide
